Organism: Xenopus tropicalis
Source: Alliance of Genome Resources disease annotations
Evidence codes: IEA electronic annotation

Associated genes (2):
- hmgn2 (high mobility group nucleosomal binding domain 2): implicated via orthology, IEA based on Hmgn2 (Mmu)
- pitx2 (paired like homeodomain 2): implicated via orthology, IEA based on PITX2 (Hsa), Pitx2 (Mmu)

Disease: Axenfeld-Rieger syndrome type 1
An Axenfeld-Rieger syndrome characterized by abnormal development of the anterior segment of the eye, and results in blindness from glaucoma in approximately 50% of affected individuals that has material basis in heterozygous mutation in the homeobox transcription factor gene PITX2 on chromosome 4q25.
Identifier: DOID:0110120
Synonyms: RGS; RIEG; RIEG1; Rieger syndrome type 1
Parent terms: is a umbilical hernia; is a myotonic dystrophy type 1; is a anodontia; is a Axenfeld-Rieger syndrome; is a anus disease; is a Facies; is a Corneal Opacity; is a Craniofacial Abnormalities
